negative regulation of endothelial cell proliferation
Sus scrofa, Gene Ontology annotations

Any process that stops, prevents, or reduces the rate or extent of endothelial cell proliferation.

Identifier: GO:0001937
Synonyms: down regulation of endothelial cell proliferation; down-regulation of endothelial cell proliferation; downregulation of endothelial cell proliferation
Parent terms: is a regulation of endothelial cell proliferation; is a negative regulation of epithelial cell proliferation
Regulates: negatively regulates endothelial cell proliferation
Child terms with annotated genes: negative regulation of blood vessel endothelial cell proliferation involved in sprouting angiogenesis (5); negative regulation of vascular endothelial cell proliferation (2)
Aspect: biological process
Evidence codes: IBA biological aspect of ancestor; IEA electronic annotation; ISS sequence or structural similarity

Genes annotated directly (8):
- STAT1 (signal transducer and activator of transcription 1): involved in, ISS
- ATP5IF1 (ATP synthase inhibitory factor subunit 1): involved in, ISS; IEA
- CAV1 (caveolin 1): involved in, IBA
- GHRL (ghrelin and obestatin prepropeptide): involved in, IEA; ISS
- CAV2 (caveolin 2): involved in, ISS; IBA
- THBS1 (thrombospondin 1): involved in, IBA; IEA
- CNMD (chondromodulin): involved in, IBA
- TNMD (tenomodulin): involved in, IBA

Genes annotated directly: involved in, IEA (12):
APOE, TNF, AIMP1, SULF1, RGCC, PTPRM, GDF2, APOH, SPARC, VASH1, ALOX5, ATOH8

Further genes annotated to more specific terms (6):
- PDCD10 (programmed cell death 10)
- MMRN2 (multimerin 2)
- NGFR (nerve growth factor receptor)
- DLL4 (delta like canonical Notch ligand 4)
- CCL2 (chemokine (C-C motif) ligand 2)
- FLT1 (fms related receptor tyrosine kinase 1)
